plasma membrane raft
Homo sapiens, Gene Ontology annotations

A membrane raft that is part of the plasma membrane.

Identifier: GO:0044853
Parent terms: is a membrane raft; is a plasma membrane region
Child terms with annotated genes: caveola (82)
Aspect: cellular component
Evidence codes: IBA biological aspect of ancestor; IDA direct assay; IEA electronic annotation; IMP mutant phenotype; ISS sequence or structural similarity

Genes annotated directly (32):
- ADD2 (adducin 2): located in, IMP PMID:25425738
- CAV2 (caveolin 2): located in, IDA PMID:15569306
- CD177 (CD177 molecule): is active in, IBA | located in, IDA PMID:21193407
- CD8A (CD8 subunit alpha): located in, IDA PMID:17341584
- CR1 (complement C3b/C4b receptor 1 (Knops blood group)): located in, IDA (part of erythrocyte) PMID:24022490
- EZR (ezrin): located in, IDA (part of T cell) PMID:17911601
- GDPD5 (glycerophosphodiester phosphodiesterase domain containing 5): is active in, IDA PMID:27693046; IEA
- ITGAM (integrin subunit alpha M): located in, IDA PMID:21193407
- ITGB2 (integrin subunit beta 2): located in, IDA PMID:21193407
- LCP2 (lymphocyte cytosolic protein 2): located in, IDA (part of T cell) PMID:20551903
- LRP4 (LDL receptor related protein 4): located in, ISS; IEA
- LYPD4 (LY6/PLAUR domain containing 4): is active in, IBA
- MAL (mal, T cell differentiation protein (MAL blood group)): is active in, IEA
- MS4A1 (membrane spanning 4-domains A1): located in, IDA PMID:12920111
- MS4A4A (membrane spanning 4-domains A4A): located in, IDA (part of macrophage) PMID:31413141
- ORAI1 (ORAI calcium release-activated calcium modulator 1): located in, IDA PMID:19171672
- PRKACA (protein kinase cAMP-activated catalytic subunit alpha): located in, IDA (part of T cell) PMID:17911601
- PRKAR1A (protein kinase cAMP-dependent type I regulatory subunit alpha): located in, IDA (part of T cell) PMID:17911601
- PRKAR2A (protein kinase cAMP-dependent type II regulatory subunit alpha): located in, IDA (part of T cell) PMID:17911601
- PRTN3 (proteinase 3): located in, IDA PMID:21193407
- RECK (reversion inducing cysteine rich protein with kazal motifs): is active in, ISS; IEA
- SELPLG (selectin P ligand): located in, IDA PMID:25425738
- SKAP1 (src kinase associated phosphoprotein 1): located in, IDA (part of T cell) PMID:12652296
- STIM1 (stromal interaction molecule 1): located in, IDA PMID:19171672
- TAOK3 (TAO kinase 3): located in, IDA PMID:30373850
- TEX101 (testis expressed 101): is active in, IBA
- TLR1 (toll like receptor 1): is active in, IDA PMID:16880211
- TLR2 (toll like receptor 2): is active in, IDA PMID:16880211
- TNFRSF10A (TNF receptor superfamily member 10a): is active in, IDA PMID:19090789
- TRABD2A (TraB domain containing 2A): located in, IDA PMID:35182431
- TRABD2B (TraB domain containing 2B): located in, IDA PMID:35182431
- TREM2 (triggering receptor expressed on myeloid cells 2): located in, IDA (part of macrophage) PMID:31413141

Genes annotated directly: located in, IEA (7):
CALHM1, CDH2, DAG1, FLOT1, HAS2, MYO1A, TRPM8

Genes annotated directly: located in, ISS (5):
CHRNB2, CHRNA3, KCND2, CHRNA7, ADCY8

Further genes annotated to more specific terms (79):
CTNNB1, ATP2B4, FLOT2, CDH1, TGFBR2, CAV1, PLPP1, TFPI, CAV3, SELE, KCNMA1, HTR2A, CAVIN4, CBL, SPRED1, NEU3, HCK, PLVAP, CLN3, SORBS1, ENTPD1, MAPK1, SRC, NOS3, RANGRF,
SLC6A3, BMPR1A, SMPD2, MAPK3, DLC1, MYOF, INSR, LIPE, TRPC4, SMO, PTGIS, CDH15, CDH13, PTCH1, GASK1A, ADCYAP1R1, ATP1A2, HDAC6, JAK2, SLC22A6, ASAH2, KCNA5, F2R, POPDC1, ADRA1B,
ADTRP, LRP8, CORO1C, LRRK2, PACSIN2, EFNA5, FXYD1, CAVIN3, SCN5A, SCARB1, CTNNA1, NOS1AP, MLC1, HSP90AA1, NOS1, CAVIN2, ADRA1A, BMPR2, EHD2, AKAP6, SLC2A1, IRS1, ATP1B1, FASLG, LRP6,
CD36, PLPP2, KIF18A, CAVIN1
